Organism: Mus musculus
Source: Mouse Genome Informatics, Mammalian Phenotype annotations of single-gene genotypes

Genes whose perturbation gives this phenotype (1):
- Kcnn2 (potassium intermediate/small conductance calcium-activated channel, subfamily N, member 2): Kcnn2<fri>/Kcnn2<fri> PMID:11442353

Further genes annotated to more specific terms (10):
Tafa2, Dcdc2a, Nat8l, Asns, Dtnbp1, Rimkla, Brd7, Slc6a8, Carf, Atp6v1b2

Phenotype: abnormal short-term object recognition memory
anomaly in the short-term memory for objects is established during the first few minutes after training
Identifier: MP:0002800
Synonyms: abnormal short term object recognition memory; short-term recognition memory abnormalities
Parent terms: is a abnormal object recognition memory; is a abnormal temporal memory
Child terms with annotated genes: impaired short-term object recognition memory (10)
